superoxide metabolic process
Canis lupus familiaris, Gene Ontology annotations

The chemical reactions and pathways involving superoxide, the superoxide anion O2- (superoxide free radical), or any compound containing this species.

Identifier: GO:0006801
Synonyms: oxygen free radical metabolic process; oxygen free radical metabolism; superoxide free radical metabolic process; superoxide free radical metabolism; superoxide metabolism
Parent terms: is a reactive oxygen species metabolic process
Child terms with annotated genes: removal of superoxide radicals (16); superoxide anion generation (18)
Aspect: biological process
Evidence codes: IEA electronic annotation; ISS sequence or structural similarity

Genes annotated directly (1):
- NOS2 (nitric oxide synthase 2): involved in, ISS

Genes annotated directly: involved in, IEA (12):
- A0A8I3PR58
- CCS (copper chaperone for superoxide dismutase)
- CYB5R4 (cytochrome b5 reductase 4)
- NOX4 (NADPH oxidase 4)
- NOXA1 (NADPH oxidase activator 1)
- NRROS (negative regulator of reactive oxygen species)
- SH3PXD2A (SH3 and PX domains 2A)
- SH3PXD2B (SH3 and PX domains 2B)
- SLC1A1 (solute carrier family 1 member 1)
- SOD1 (superoxide dismutase 1)
- SOD2 (superoxide dismutase 2)
- SOD3 (superoxide dismutase 3)

Further genes annotated to more specific terms (25):
CYBA TAFA4 NCF1 A0A8I3S5X5 NQO1 MB APOA4 NOXO1 PRDX2 A0A8I3NXE5 PRG3 MT-III RAC2 NCF2 CYBB A0A8I3NHE7 DUOX2 NOX5 CYGB NOX3 A0A8I3NP28 PRDX1 DUOX1 NCF4 NOX1
